Urinary_bladder (part 1 of 6)
Homo sapiens, Enrichr library Jensen TISSUES

Set type: genes or proteins expressed in a tissue or cell type
Resource: http://tissues.jensenlab.org/

Genes (16010):
TLCD1, RPAP1, PURB, PPP2R5D, ULK2, SOX2, FBH1, USP54, RPRD1B, IFTAP, COX8C, KANSL2, IFT43, BBS9, ZNF766, LRG1, F8A1, LGALS3BP, MRGBP, ACER1, ID3, KIF18A, GANAB, DNAAF6, POGLUT3,
PXMP4, CCDC51, CRADD, COQ3, CCL24, MMD, UBXN1, UTP3, ESPNL, PWWP3B, IDI2, FBXO44, SCAMP2, NDUFA13, ATP5PD, RBM23, ZNF280A, TNK1, LYZL6, RHBDD1, SPRED1, DZIP1L, PDE6G, RPL6, VNN1,
LGALS9C, ZNF81, IARS2, ABCG5, OGA, FNBP4, CCBE1, PDE7A, TMEM254, VMP1, ALS2, IGF2, NKD1, DNAJC28, TGFBR2, METTL15, GPR61, BIRC3, STRA6, C8orf76, ZNF696, SBNO1, DGKI, RAB35, FBXO21,
SECISBP2L, SSR2, SLC22A7, YK004, PCSK6, IL33R, PERP, KIF19, TMEM219, DYNLL2, FUCA2, EDA, BOK, PCTP, PATJ, KIFC3, APOF, AHCYL1, IP6K2, FAM222A, WIZ, DOK3, TREML4, RGS13, SLC2A6,
MRPL2, ECHS1, C5orf15, TNFRSF14, MFAP4, ASXL2, PTK7, EHBP1, SEC23B, MFNG, LNP1, H2AC8, METTL24, C8B, GBP4, HPX, FAM182B, CHCHD6, SDC4, CSNK1A1L, MAGI3, KCNJ6, OBP2A, SRFBP1, OPHN1,
RSAD1, NIN, TAX1BP1, EPS8, KRCC1, SIRT2, ARHGEF33, KBTBD3, CX3CL1, L2HGDH, CD6, PRSS33, TMEM45A, MRPS10, AHSA1, TOR4A, NUP98, GJB6, SLC7A4, DMWD, EMP2, SVIP, BTN3A2, AFF1, HEATR4,
PTPRD, SEMA3E, ELP4, DLL3, PNPLA7, MAST3, LRP12, TPRG1, CPSF3, MEX3D, PLCB1, ABCA3, FOXJ1, UAP1, MT-CYB, FGGY, DNASE1, ELOVL2, NGDN, CLTCL1, ZNF488, SYDE2, PSMB2, TRMT61B, LPXN,
FBXL8, METTL25, OLFM2, ZSWIM8, XXYLT1, ZNF839, OPCML, RNASE6, PKIG, SCRN1, CETN1, AMELY, ARPIN, CDKN2D, MACROH2A2, NKX3-2, ERP27, CSK, ARG1, TUBB3, GPER1, MMUT, FAM163A, DCXR, ORMDL3,
PPP1R42, QARS, E7EPV4, MC5R, FADS2, FLT3LG, GIT1, TRAF3IP3, MIX23, STOM, CCDC134, TTLL2, KLHL36, ILF3, SYCP1, CAPRIN2, ERV3-1, FBXW8, TRIM6, KIF22, C1D, H3C11, ZNF710, SHISA4, MSRB2,
CEMP1, MARCHF1, MRPL23, TMED8, SLC7A6, KCNJ5-AS1, TSG101, ATM, SUOX, TASOR, VAMP8, COCH, TNFRSF10D, SUV39H1, ANAPC2, YARS2, FBLN2, IDE, DNAJB5, UBE2O, CFP, TMEM183A, TMEM170B, EFHD1, ADRA1D,
GPAT2, SDR9C7, PRSS22, HOXA6, VEGFD, PRDM5, RHOA, PTP4A3, ZNF703, SRSF5, RAC1, CDC42BPA, HCFC1, H1-1, H3-3B, SLC4A1AP, RIOK1, GCNT3, CHI3L2, KIF27, ST7L, FLYWCH2, OR10S1, NOL4L, ELAVL4,
CAPS, ATP7A, RBAK, TRAM1, DEFB118, NRM, COX7C, FABP2, MAN2B2, CCDC148, TBX22, NXPE2, TRIM29, AMPD2, ARHGAP19, CUEDC2, CRYBG2, PCDH17, AVEN, TMEM233, OSTC, CA7, PLEKHG3, ZBED8, NT5E,
CALM3, CAPN14, FCGR1A, OR5L1, TNNI1, ZNF580, TBX21, RIPOR3, CLEC16A, RASGRP1, PIH1D2, GARIN2, DPY19L4, VPS35L, H4C6, ARL17B, COL24A1, LINC02902, GOLGA8N, TMEM98, CELF5, USP14, WWP1, NGRN, AVL9,
CDS2, COX6C, SEMA3D, C20orf202, PIK3R1, DCAF7, RDH13, ITGA8, DGKQ, NADSYN1, ELSPBP1, EYA3, KIF21B, RPS6KA3, BTN2A1, SRRM1, HCK, GPR180, PLSCR4, PKD2L1, ANXA2, KRTAP9-7, SLC16A4, ATP5F1EP2, NAT8,
FAP, SLC39A2, RTN4R, FBXO46, PRKAA2, ZNF121, F2Z352, TMEM74, PCARE, KDM1B, RAB3A, BRSK1, BBX, SRPX2, ZBED8L, NDUFA12, ANKRD23, ZNF599, CXADR, TNIP2, CLEC18A, ARHGAP20, RTBDN, AP5M1, ZFAND6,
CLEC4C, NUDT16L1, LRRC3, CENPE, TNK2, PRKCSH, LSMEM1, PCNP, ZNF75D, DCTPP1, MIER2, ITGB5, RAD52, PPIF, WFDC9, ADCY3, PPM1F, FAM229B, MAST4, EFCAB7, EIF3CL, SFPQ, UGP2, PLAAT5, ANAPC15,
EXTL1, KRT86, WIPI2, IFRD1, TEX10, TMEM244, IWS1, PHLDB1, EPCIP, CALM1, GDAP1, PPM1D, KIAA1671, UFSP1, GALM, STARD6, GLUL, LCP2, CCDC40, CCL4L1, CHST3, ENO1, TACC3, MZT2B, CASP3,
SERPINB6, TIGD7, ZC3H4, ASAP3, PAQR7, LOXL1, ZNF254, MARF1, UEVLD, ZNF212, SLC25A16, CYB5D2, ZNF510, LSM11, LINC01558, TSPAN11, TRPA1, RALY, ST6GALNAC6, PTPN2, PRNT, DAND5, SKAP2, TCEAL3, MRPL43,
CPNE2, NDST2, NUDT4, C1QC, TMEM43, TMPRSS12, C5orf24, FBXW10, ACOT6, RELT, ERAP2, YRDC, CRK, CPAMD8, CCDC33, ACTRT3, CACNA1C, GADD45GIP1, ZSCAN29, EXOC3L4, FAM24B, CLIP2, TGM5, DERA, PFAS,
PASK, CASP10, C9orf43, TMEM120B, PPIL2, ZWILCH, BMP5, NOP58, PLPBP, HMCES, B3GLCT, TCAF1, FNBP1, STARD5, PPA2, CEP120, PRKCI, TSPAN31, PRAF2, GNE, PSENEN, GRWD1, NEU2, LBP, GNAT2,
UBIAD1, UACA, UGGT2, POLM, MFAP3L, RPN2, SH2B2, PPP6R2, SYT12, OR1D2, MRC1, ERLIN2, MOGAT1, CDH24, PACRGL, FAM110B, NAALAD2, DNTTIP1, GDA, DMXL1, CLIC3, UBE2J1, HEATR1, TEF, H1-5,
PIANP, SYNPO2L, ZFYVE1, MTFR1, GRB7, HELLS, MRPS15, NIPA1, SLC44A1, IKBKE, PRIM1, MRPS27, ZNF700, SNTB2, GATC, SPINK8, SLC4A8, STPG4, B3GALT5-AS1, KTI12, RYR1, ABCG1, TOB2, MARK1, TMEM135,
PRKACB, PRCD, CYBRD1, C5orf63, NIPAL3, AKAP7, SEMA7A, VDAC3, RPLP1, TOMM34, MON1A, SLC17A5, NECTIN3, ARMC7, DNAAF2, MBTPS1, RPGRIP1, GALC, MAS1, EDDM3A, FMO3, ARHGEF2, CHERP, LSM3, MT1X,
FBXO25, LFNG, SCNN1G, STK25, LPAR3, FMO4, EVX2, UBA3, WDR41, DOCK3, TAF2, GMIP, SNED1, SPRY2, NOC2L, NAPA, MEPCE, AFAP1L2, EIF2B3, EMILIN3, OVGP1, RHBDL1, FAM124A, KRT38, NPM3,
ITIH3, EFCAB12, OCEL1, CASQ2, CDK19, PGK2, PEX1, ALKBH7, IRS2, AGO4, KLF11, TSLP, ZG16B, MARCKSL1, TRABD, MPP3, INHA, POPDC2, PCNX3, AGAP2, PEDS1, SURF4, BGLAP, DEPDC7, FAM167A-AS1,
SLC25A36, ATP6AP1L, UXS1, CFAP57, LY6G5B, ATP11C, MT1M, ECSIT, C19orf25, RPUSD3, CSTF2T, RHOG, ST6GAL1, ENDOV, SLC31A1, LOH12CR2, DHX30, HAUS8, GFM2, IRX1, EIF1, SPDEF, ZNF780A, KLF13, CDKL5,
SLC35G1, PDE1C, DCTN6, PER3, POU2AF2, GCC2, BTG2, H2AC14, TRIAP1, DKFZP666M039, CD226, GSTT2B, SLC41A1, CDH19, COIL, NECAB1, MGAT3, ELOA, TNFSF8, ZRANB3, SMG7, CTNNA3, MGST1, INSR, ANKRD10,
SARAF, EEF1A1, DLX6, CEACAM7, C1QBP, CHST10, TCF3, SNRPD3, ACAA1, CYP2A7, ABHD16B, CFAP95, B3GALT6, EXD2, ABHD5, PPP2R3B, ZMIZ2, ST7, TSC22D3, EIF2S1, RTKN2, NFAM1, OPALIN, POLR2D, NEUROG3,
CEACAM1, GORASP1, WDR88, SFTPC, ADD3, CIAPIN1, CYTL1, ACOT4, CRYBB3, SLC16A14, SPRYD3, RFTN1, CARD14, RNPEPL1, KAT2B, DMAC1, RAB5C, RAB14, SHKBP1, LOC151174, NIBAN2, OR2D3, TFEC, HACD3, MYLK,
PLGLB1, SLC16A2, SESN2, CEP128, SEPHS2, TRAPPC14, ABHD18, RGS2, WARS1, GASK1B, PTGES2, CLEC2D, FCGR3B, ARMC5, MT1F, THRB, PDZD2, LRRN4, RASL11A, AFAP1L1, ZSWIM3, CDC42BPG, TSPAN8, VAMP3, FAM193B,
SLC2A14, CELSR1, HMGB1, ENKD1, MAGEA4, SLPI, SZRD1, DUSP9, C12orf60, FADS3, NSMF, HAVCR2, GRAMD1A, SLC13A1, PLA2G15, AADACL4, TBC1D5, MCF2L2, PROCR, FLT3, GNG11, CXCL16, EML5, PCDH12, PRR5L,
PARN, ACVR2B, AKR1C8, KRT1, CPEB1, MATCAP1, KBTBD11, SPATA19, CHID1, LIAS, ANXA3, DHX34, PSMD9, ANKRD39, SNX13, CFAP141, CAPN13, NOVA1, CWH43, PRMT9, PRMT2, DEFB125, AKAP8L, SLC19A1, TAF9B,
AFTPH, ING5, AKT2, CLDN7, EGR4, C11orf24, RIPOR2, ZNRF1, MLF1, ECH1, PTCHD3, BARD1, TMEM51, RAB6B, RDH14, USP11, TPSD1, TEDC1, CALR, PHF23, CTAGE8, NPEPL1, SDC1, OPA3, CHRNA4,
BCL2, HNRNPH3, ZNF629, C5, CHCHD7, ASAH1, SRCIN1, AGO1, TP53INP1, TIA1, MAN2A1, KCNJ16, MED17, GPR19, ASPDH, TEX29, TIPRL, NT5C1A, NALCN, AARS2, KPNA3, TCTA, CAPS2, PTCH1, MXI1,
BATF3, NAA10, TMOD2, BMP2, FILIP1L, CNOT1, PHF5A, SPRTN, EMC2, TAF5L, STRBP, ZFP42, TICAM2, TGM1, CNP, GCLC, NELL2, THEM6, DNAH9, PRX, POLR3H, WFIKKN2, NSMCE2, HYAL1, GK5,
FAM167B, DNAJC5, ARHGAP12, NRP1, NRG2, PLA2G12A, RPUSD1, PTBP3, AIDA, MPHOSPH8, HNRNPA1L2, POGLUT1, PTPRCAP, CNKSR2, TMEM70, RIMS4, PSMC3, CD36, XAGE5, MAMLD1, IPCEF1, LRRC41, H2AC4, ANGPTL1, ABCG4,
DNAJB7, EDEM2, TCHP, AMELX, CRLS1, TWF1, ZAR1L, PTCD2, HK3, TPPP, NFKBIZ, DYNC1LI1, PHF7, CFAP53, GATAD1, CCDC85A, CRTC3, ZC3H7B, TNFSF14, MAST2, ZNF808, RRAGD, POLR3C, FAHD2A, RASIP1,
SVOP, GAL, TNIP1, ADGRE2, LEMD2, SLC9C1, ITGAE, BOD1L1, SLC15A3, GPATCH3, TBC1D30, KAT6B, ERG, AGO2, RET, IL15RA, RPL19, DNAJC30, AAR2, RPS6KA4, PAGR1, NWD2, PFN4, GTPBP3, ZSCAN5A,
KCTD19, YPEL3, MCRIP1, SHD, ZFPL1, DPYS, HINT1, SPINK13, POFUT4, ZNF282, SDF2L1, SYCP2L, SLC22A3, BIN2, POTEM, STMN3, NAA35, STUM, THAP12, LCNL1, TEX47, TRIML1, FPR1, ENAH, DYNC1H1,
SPG11, RPS9, PRR4, OAS2, PSME1, DNAH17, GAMT, CLGN, LTF, PLVAP, TFPT, KITLG, EIF3E, MORN1, WDR47, DIP2C-AS1, E7ENX8, RGS7, LNPEP, APBA1, CIRBP, RABL6, ERCC3, DKK1, SGO1,
TMEM138, MYL6B, GREB1, TPT1, FBXL16, LYRM4, VMAC, MOSPD3, PRKCE, PODN, NEDD1, PDRG1, LIMA1, GNL1, CCDC8, RPS13, DLX2, CLEC2B, NFATC2IP, NPEPPS, ZNF511, TCTN2, TXNDC15, BIRC2, PLPP3,
TDO2, PRELID3A, PDCD10, LOC81691, MDM2, TSSK2, ADARB1, MRPL18, BABAM2, ZNF684, ACTL9, LCMT2, CXCL8, RPS2, CPN1, CHADL, USP29, FARP2, CHD1L, BMAL2, COL7A1, RAD50, RAB4BP, EIF4A1, FAM117B,
DPY30, ELP5, BNIP3L, AMD1, MFSD8, GZMA, CCL4, TM6SF1, FOXS1, DNAAF1, YME1L1, DPYSL3, ITPA, TFEB, TERF2IP, CKLF, JPH1, FAM53C, CALHM4, CCDC47, CTLA4, C3orf70, PFN1, KBTBD6, SLC22A2,
ZNF425, MTF2, ENC1, LZTFL1, SH3BP1, MAP3K19, GPR171, ISM1, LOC100506302, ZNF764, DENND1B, GPC2, MAPKAP1, ZC4H2, ACTR2, STIMATE-MUSTN1, ST7-OT4, POLR1F, RPL23, CDH23, SIPA1L3, RNASE11, PLD5, RAD54B, DNAL1,
RAB32, MYB, XAF1, PPM1N, CPA6, RAF1, LIN7B, TWIST1, LMAN1L, MAN2A2, DOCK8, CFHR1, PAXX, NATD1, KAT14, AVPI1, CYP1A2, CRYZL1, ATP8B2, ZNF594, PSMB10, ATAD5, GSTM4, MMP23B, ZNF165,
RASAL1, LSR, PRKAB1, FP15737, BMPR1A, ZNF85, DNAI7, TACR1, DIAPH2, PRRT2, KCNMB4, DDX24, ATP6AP1, BTBD2, S100A14, COG2, PSMA2, PUDP, RPL18A, RAB5IF, EFCAB14, ATP6V1B1, PAFAH1B3, AMPD1, CCL28,
BCL2L15, SKAP1, MYRF, ZNF672, EPN2, UBXN4, CYP2E1, SPHKAP, MSH3, CNTNAP1, WDR3, AKR1C2, CASS4, C21orf58, GDF11, CACHD1, ESD, RECQL, CHPT1, KAT2A, ITPRID2, MNMIP1, C10orf90, CWC25, PHF10,
TRMT13, DNAH7, S100A12, S100A1, AR, SCD5, WNK3, FOXD4L3, TMEM87B, KHDC3L, KDM1A, TOR1AIP1, C9, NF1, DTYMK, CDC5L, LMO3, POC1B, NCKIPSD, KCND3, FAM228B, FBXO10, DEF8, CUL7, FKBP4,
LSM14B, CHST12, S100PBP, CHMP6, AHCY, CTSZ, LRRC17, UCK1, CEND1, HOXB2, C6orf52, HLA-DQA1, CISD3, GLIS1, TRIM51, TMEM129, SLC25A29, XCR1, DPYSL5, ELOA2, CFAP97D1, SEC62, ACTC1, LRTM1, CCNK,
IFIT5, FXYD4, USP38, EML2, TRIB3, TADA1, ZNF615, MAP6, ZNF367, CROT, ACOXL, UPK2, TMEM143, AKAP6, PI15, RPS4X, I3L0A6, SGTB, SOX8, MAN1B1, TNFRSF1B, OXNAD1, ZNF135, TXNDC8, IRF2BPL,
MN1, PFKL, TMC8, PIKFYVE, CTSL, TAF8, CLC, FBLN7, NANOS3, PTGDR, SPTSSB, TSPAN32, VSNL1, LGI1, UCHL5, BCAT2, ATP11A, TYMP, PRIMA1, DYNLRB2, PRDM10, SUSD2, EML3, IFITM2, HSD17B1,
CCNL1, TNIP3, ZNF571, LIX1L, JSRP1, COL4A4, SP110, OLFML2B, MARCHF3, AIF1, MGST3, URB2, NXPE4, NTF3, TMEM54, C10orf67, ZDHHC8, SLC29A2, GRIN1, HOXB4, NUMBL, COPS5, PPM1B, NEUROG2, MASP2,
ETV4, YP010, HSPB1, METAP1, KRT6A, SMAD5, SPATA45, DHX33, CD99, AKNA, CHORDC1, ADCYAP1, CYTH4, GYPA, SGCG, PPP1R3D, RARS1, PHOSPHO1, POU1F1, TP63, STX8, CCN2, HECW1, CACNA1S, TLDC2,
GLUD2, PCYT2, KCTD15, IRF2, HTT, CRAMP1, FAABTP, CSAD, CNN1, ARL8B, DRC3, GFUS, PDZD11, EIF4H, ZNF800, C6orf136, ZNF714, ARHGEF12, BSPRY, MRPS2, NNAT, KCTD6, G6PD, CLDN2, ABCA9,
GCFC2, MCMBP, BSX, KCNC2, CDYL, DNMT3B, TCEAL2, EXOC8, EPDR1, MRPL4, INCA1, KCNC1, TBC1D22A, AHNAK, AP1AR, YBX2, NUCB2, GRAMD2A, RNF166, C22orf15, PHF14, PTK6, SLC5A7, APOD, CALB2,
NDUFS5, PLEKHA1, GJC3, XAGE2, ASB15, SPECC1, GYS1, CIMIP6, SRSF10, GHITM, TMEM100, ZIK1, NEK3, RASA1, CDIP1, ABCF2, RPS16, AKAP11, RNF169, ZNF699, SYT16, BAZ2B, PYROXD1, ARHGAP35, SEC13,
UBR1, SAGE1, C6orf118, PODXL, CCDC85B, NRDC, MBP, COQ10B, ECI2, MTOR, RAMP3, AMMECR1, ARFIP2, ARHGEF18, ACACA, ATP5PB, OXR1, SLC6A14, MED7, KCTD5, MACROD1, C12orf71, PCYOX1, WDR6, FGF11,
PITRM1, WIPF2, MTMR8, MRPL9, CRH, MAB21L3, FITM1, ZNF33A, POF1B, ZFY, FGF10, AP3S1, HDDC2, DPH5, PRPF38A, WDR97, ZNF470, ZNF280B, RNF34, ASF1A, ZNF638, TESMIN, RAB3IL1, ARHGEF4, BICC1,
POGLUT2, DNAJC2, SPAG16, IFT81, LMBRD1, TMEM50B, STK38, MPEG1, TSC2, DTNA, CD22, SEPTIN9, GPAM, TRIP12, EI24, SRP9, CARF, TAF4B, REC114, GRM5, RINL, G5E942, APH1B, STRN, COPS6,
GPT2, KDM4B, STRADB, MMGT1, ELOA3BP, CRYBA2, RELL2, KRABD2, TBL3, HAUS7, GCOM1, TBC1D16, ATP5PF, C9J9V8, HBS1L, TUBE1, TRIM38, NAT16, COX7A1, BCAN, MYH8, VPS25, RPS8, KIF1A, ADI1,
FNBP1L, PPP4R1, APPL1, TMEM127, DNAI4, RHBDL2, SGF29, EPGN, KYAT1, PSMC2, ELAC1, DISC1, LATS2, PMEL, KLRG1, PGLYRP2, CRMP1, CRISPLD1, ARMCX3, AKAP12, CYB5R5, TGIF2LY, CRABP1, KMT5C, TTLL7,
UBASH3A, RPS4Y2, MICOS13, ZCCHC9, SCGB1D2, IL6R, POLR2E, PHLDB2, HOXD10, ZNF506, CFAP410, ZNF347, NTMT1, IKZF5, PI3, LOC729974, EIF2B1, SLC35A3, PIAS2, ENDOU, ST3GAL5, RAB33A, APOA4, TRMT112, XPA,
SCG5, MED4, TUBA4A, MRGPRF, CNNM4, SSBP3, MRM1, CYLD, ABCC10, APP, H2BC10, KLHL35, TBKBP1, MGAT2, CLEC4E, PVR, POMP, PTOV1, PRRC1, TMED2, BSG, LAYN, RAD51D, DNAJC27, EFCAB11,
MAPK11, ARHGEF37, RHOT1, KIF20A, CSNK1G1, VMO1, HORMAD1, AGXT2, USP34, ZNF513, SLC25A33, GP6, MYO10, ZNF592, SRI, PUF60, WHRN, PABPN1, FABP12, KCTD12, CCDC186, KRTAP21-3, BTG3, ZMAT5, DEFB121,
ZNF277, SLC44A3, AKAP13, OGFOD1, CDK7, DTX3L, LINC02897, SNX18, TSNARE1, LTC4S, KPNA5, FAM107B, LRRC70, CCL19, SLC22A15, SLC10A2, CNOT8, NMNAT2, CRYGN, AKR7A2, VPS13D, ASS1, POLR2J, WDR19, PPP3R2,
U2AF2, TBC1D3B, BBC3, RBM25, ANKRD16, AKR1C4, PCDH1, ZNF530, C5orf58, ZFP82, SAMD4B, SLC22A24, H2AP, ZFP1, SPATA32, ATXN1L, STUB1, ZKSCAN7, ZER1, HDGFL3, D3DNK7, NAF1, GJA4, DIP2B, ADAMTS2,
TAF6L, CYRIA, BMF, ADCY6, ICAM3, MEGF8, ZNF782, ALKAL1, ADH7, CHIC2, SLC25A3, ZCCHC4, SH3D19, RBM3, DRC8, IZUMO2, STX17, RNFT1, RBMS1, GPN3, ARSB, TRPC3, SGPP2, CXorf58, SLC25A32,
VXN, POM121L2, LEPROT, UGT1A4, MT-CO1, ASXL1, ASNS, GSN, KMT2A, ZNF502, PLOD2, WNT2, ZNF250, CIMIP2A, DSTN, ABHD10, ARHGAP39, PPP3CA, PITX3, RIN1, DUS3L, MCCC1, NPTXR, PAGE2B, HMCN2,
AGBL5, KCNN3, AP1M2, HACD1, LOC100128264, KLHL17, C1orf198, JCHAIN, HEATR9, IRX6, SMG1, ALG8, CELF6, CA1, BCL2L1, MRC2, CNR2, TEAD2, GIMAP5, LIG3, IL10, MSX1, PPP6C, B4GALT4, LBH,
SORBS3, STOX2, IRAG2, SDSL, IKZF2, DDX19A, KDELR3, KIF5A, TXNL1, ITGAD, SPAG5, SCAMP4, ANKS1A, RAD21, CHRNB1, PRELID1, LRP5L, CCDC167, MTCL2, PNMA3, IRAK1BP1, HCAR2, I3L2F9, ARSA, LTB4R2,
INVS, ASCC1, SPMIP8, MACF1, ZDHHC13, ASPH, TKFC, PPEF2, FREM2, TUBB4B, PLA2R1, GRB14, ZDHHC12, RBBP8NL, PCNT, RNF32-DT, RNF128, CGGBP1, SLC39A13, CYP1A1, GULP1, MAGI2, SFSWAP, GTF2H2C, SARS1,
PKN3, LAT2, COMP, RESF1, DUSP4, LRRC74A, IFIT1, PLEKHG4B, ITLN2, GIP, ARFGAP2, EDN1, QPRT, ARHGAP27, LURAP1L, ARK2N, PAK3, MRTFA, TNKS, ZMAT3, TAOK3, TAOK2, STXBP4, E2F3, GNAZ,
SLC6A17, SRRM4, PYGO2, DICER1, KCNMB3, DNAJB1, STON2, STK3, REST, KCNH6, SERINC5, SIGLEC8, ACAD9, MDM4, FILIP1, ELL, RAD21L1, RGPD5, KCNIP3, DISP1, PISD, SOAT2, CADM3, RNF213, KIAA1217,
LONRF1, CCNP, POGK, DDHD2, CPXM2, MEP1A, CHDH, CDY1B, SRSF6, COMMD6, CATSPERG, NPLOC4, IFT57, VPS13B, SEPTIN2, COL13A1, XYLT2, CAPN9, BLOC1S4, DZIP1, RTF2, SNORC, B3GAT2, RANBP3L, PEX12,
PRSS55, ASCL3, DYNLT1, IMPDH2, PDLIM2, PPP1CC, PRR32, BBS2, CPNE5, ANKMY1, H7BYR5, C2CD3, CPA4, ODAD3, CYB5R4, METTL21A, GSTZ1, NSUN7, THAP11, TWF2, TRIM16L, MTX3, KATNA1, SIRAL1, RHPN2,
NBPF11, GNAO1, LAMTOR4, PABPC1, CSRP2, IBA57, MEF2A, PARL, DDRGK1, IL5RA, DCAF1, MCEMP1, UBE2G1, PGBD1, VPS13C, HIVEP3, FAM151A, MSI2, MRPS30, ARFRP1, FERMT1, FGR, SLFN5, AMPH, ANKRD36,
SSX4, ABLIM3, CCDC17, SCAND3, ARHGAP21, CAPN1, ITGA7, EPHB6, CMAS, DSG1, TMEM109, MGAT5, EPHA2, GRIK1, KRTAP8-1, METTL13, RDH11, MACO1, CPSF6, TRIML2, KNSTRN, TXNL4B, TRIM33, RELB, WDR4,
NAPRT, VASH1, NEU4, UQCR10, CEACAM5, ALOX12, LRRC14, PRPS1L1, RAET1G, MRPL10, BCL6, ZNF777, SHANK2, COL4A2, SPRR1A, OGFOD3, TCF25, KYAT3, SH3BP2, RBM46, PLK2, DNALI1, SH3GLB1, PRPF40B, SGCA,
KLHL7, ZNF697, REV3L, TAF4, STK32A, PCCA, MXD1, SCLY, CTC1, C6orf120, KCNA1, CCDC136, ICMT, PGGHG, NPRL3, ITM2A, COPS7A, IL9R, ICOS, LIPT1, SLC34A3, PLEKHO1, TUBA3E, CCDC63, SLC25A14,
SIVA1, SNAPC2, RASGRF1, PSME3IP1, FYN, HAUS3, EDDM3B, CNTF, RPL4, YWHAB, PCDHB7, FHIP1A, DDX54, TNFRSF11B, DNAJB9, RAB6C, GPATCH11, SFRP1, FNDC3A, PIGT, EFNB1, PSMB8, CA8, SLC35A1, CFLAR,
SLC25A21, GFM1, DHRSX, PEMT, SRGAP3, JAG1, CIAO2A, TPK1, SDHC, CCDC86, PRPF40A, TOM1L2, SLC29A1, NBPF4, WDR76, MAFB, HTATIP2, SCAF1, PTAR1, FUT2, CYBC1, MRPL3, PEX2, NOL4, SESN1,
A2M, MOV10, CBR3, LPCAT1, PIMREG, ATXN1, NRIP3, JPH4, GARIN1B, UBA1, MBOAT2, BICD1, SFXN1, ANKRD13A, DAPL1, ABL2, ZDBF2, FBXO7, ZNF41, CLDN3, HEPN1, DCAF12L2, CMA1, KRT28, KY,
IL21R, TTC8, COPS7B, POU2AF3, CCDC3, SPIDR, NPTN, KHDRBS1, FERMT2, SLC49A3, KPTN, SH3GL1, CD53, GNAI1, CCHCR1, PIEZO1, AGRN, KHDC1, ANKRA2, DHRS7B, PRH1, ACSM4, KMT2E, B4GALNT4, C5AR1,
UBASH3B, ATPAF2, CRP, BEST1, DNAJB2, CCDC121, LYPD5, PTPRC, HMGCR, RAD9A, PLPP4, NMNAT1, UGDH, ALLC, LRRC1, INA, TDRD3, SLC27A1, PNPLA5, SYP, ARFGEF3, ASAH2, NKG7, MED13, GOLGA7B,
TRIM26, ZNF101, ITGB2, CYP39A1, BAG4, MED31, ATG2A, STX1A, GTF2E2, TM9SF1, BRPF3, PLPP1, TRAF7, IFT27, NXPE3, GLE1, SEMG1, IFI27L2, MAN1A2, SLC38A10, PLEKHA6, TRAPPC6A, EXO5, CSE1L, FOXRED2,
CGREF1, EPHA7, MARCHF7, TEP1, RSKR, PPARG, PTPRT, VSIG10, SH2D5, NEK6, AMTN, WWC2, GGT6, DOK5, PJVK, GAPVD1, RACGAP1, RPL36, MBOAT1, ORM2, FNIP2, CBLN1, MME, POMGNT2, WNT9B,
RAB43, GPC4, AKIP1, ZSCAN20, COL10A1, DEFB133, ARHGAP26, PRSS53, BRD8, ZFTRAF1, NOTCH1, ATP5F1D, PRKCA, SLC4A9, WFDC1, LINGO4, UQCC1, DDI2, CCDC80, EGLN3, C10orf120, HNF1A, SMIM11, SLC25A1, TUBA1A,
RBM47, MTURN, GAS2L1, GSAP, CMTM2, YI029, TMEM202, PARP16, ATP8A1, PDE8A, TPPP3, MRPL45, CDC20, ERN1, MTDH, NME9, CCZ1B, BANP, NME1-NME2, KIAA1549, SYT9, CD86, DIPK1A, BACE2, EML4,
TUBGCP2, GDPD5, ABCB9, ESYT3, MAP3K12, CCDC25, COMMD8, GSDMD, NFKB2, ACSS3, ADAM19, MRPL1, COL3A1, ZDHHC21, TBC1D20, RAVER2, FNDC11, NKX6-3, LINC01620, NUCKS1, DOCK6, MCTP1, TTC32, ENTPD4, CYB5R3,
PCSK2, OOSP1, MICALL1, EXOC7, ZNF136, PHB2, ZNF738, FNDC4, DECR2, WASHC2A, SNRPB2, TRPM6, RGPD1, TENT5B, RPL17-C18orf32, SZT2, BHMT, PIP4P1, GABPB1, VRK3, CHODL, HFE, SLCO4A1, PLCH1, DEFA1B,
MRPL33, MALT1, KRT10, ITGA2, TMEM208, KANK2, DIDO1, PRMT2IP, UBP1, NUDCD3, SLC37A2, H2AC15, IL7, DEFB1, DYNAP, SLC6A20, RHOBTB3, EXOSC5, SH3BGRL, ACE2, LOX, TMEM145, USP31, CALU, HSD11B2,
NDUFS1, GALNTL5, GALNT16, DDX3X, MERTK, CCZ1, PPP1R13B, PCOTH, ZNF786, ACSBG1, PARVB, FAM78A, CNR1, CAPN5, ARF1, KRT74, GPAT3, ISOC1, TMEM106C, SURF1, MYH7B, TRPM7, KLF6, CXCL17, ODC1,
DNAL4, KIF2A, LRRC43, ERCC4, JRKL, SRRM2, SLC12A6, ECM2, LGR5, TMPRSS9, WDR87, SCYL1, LIMD1, LYPD6B, SFRP2, KIF4B, ZNF3, TRAPPC8, HK1, G5E9X9, MICAL2, ASB10, TSPAN16, NKAPD1, PDE4DIP,
GPC5, IRF2BP2, NDUFV2, DAAM1, UTP25, PALS2, KPNA2, PRKACA, SKIL, TPRG1L, GGTLC2, ADRM1, OS9, PABPC1L2B, TRAP1, FAM47B, STMN2, MAN1C1, DTNBP1, KLHDC2, HECTD4, GSDMA, TRIM66, AL592170, POLR2L,
TIMM9, SLURP1, ZNFX1, SLC44A2, ZNF229, ITPKC, TMEM9, DOCK11, CNRIP1, FASTKD2, ATP6V1D, LOC100506127, ZUP1, HOXC13, BEX1, KIAA0232, SUGP1, KLHL23, TXNRD2, ANKRD20A1, RPGRIP1L, CT62, MYO1B, PDIA5, SPATS2,
LURAP1, DENND2B, PPP1R12B, ADGRA3, LZTS1, TRABD2A, HOXB6, RAB31, NDST1, ADAMTSL4-AS1, SMOC2, RUMY1, NEDD8, CDKN1B, BLTP3B, NEIL2, PACSIN1, GGNBP1, CHM, PRR16, PRPF3, CCDC172, RETNLB, DSCC1, CYREN,
STAT2, ZNF521, LINC03124, RPSA, ATP6V1E1, C1orf216, TMEM126B, ARMC3, EIF2AK1, PLEKHH1, ATG7, C4orf46, ALDOA, ADAMTS5, CSF3, DEFB114, PLAU, ROMO1, LRRC25, DYNC1I2, HOMER2, FAM110A, MRPL11, TBC1D21, NBPF3,
ZNF215, AJUBA, TDRD15, CAVIN2, FBXO43, PM20D2, CFH, CORO7-PAM16, TTC17, PI4K2B, UCP3, TMEM231, ZNF404, MEF2D, CHPF2, TRIM56, PRKACG, PGD, OXSM, DLG3, SAYSD1, NOL12, DCP2, DUSP19, SIDT1,
NCBP3, SNX6, APOC2, Q9HAZ8, EFEMP1, PSMB6, ZNF207, AADAC, VTA1, FGF19, CD80, CDKL4, PADI1, U2AF1, ZNF445, MFSD1, ANKK1, FBXL14, LRRC20, UNK, RWDD2A, SEC16B, RBMXL2, LRP8, ARMH3,
WDR72, ZNF106, RETREG1, CCDC102B, VANGL1, NHEJ1, ZNG1E, TGOLN2, SIK2, CD300LD-AS1, NDUFV1, TMEM141, FBXW2, SERPINB4, SNPH, CCR4, ASIC2, LRRN1, CACNB4, CEACAM4, RHOU, P4HTM, SNAP25, ALG10B, CD300LD,
SNX5, DRD1, NOL8, NAP1L3, IQSEC3, RBM38, USP25, AASDH, MASTL, MOAP1, PIK3CD, PPIL1, OR13D1, ERG28, NUFIP1, TMEM39A, FIBIN, NCF4, LPIN1, SSRP1, STOML3, DRAM2, CALCOCO1, LGI4, SMG5,
GATAD2B, GINS3, TSNAX, TAF10, GEM, BANK1, SNRNP40, RPP40, KRTAP15-1, OSBPL11, CCN1, PNOC, ARNT, FAAP24, UPK3B, FERRY3, PYCR3, ELF4, DERL3, SAT2, RAB33B, CTBS, UBL7, IQCK, IFT56,
SH2D1B, RFX1, DCAF16, ZNF668, CNOT7, FAM53B, PHLDA2, KRABD1, PIGU, THBD, MRPS9, SGSM1, SHCBP1, EIF4ENIF1, RRAGC, PCBD1, GNB1, MAOA, WWC3, PIK3R4, CCDC13, IL12RB2, MTTP, PTDSS2, SCFD1,
MSL2, GNG12, CABP5, CC2D1A, REXO1L11P, AGPAT4, UBA6, MLYCD, RAB20, MID1, LDHAL6A, IKBIP, MACIR, RPE, LCE3D, CD1C, TRAF3, BLOC1S3, WWC1, PRSS45P, KIRREL3, PKP1, IL13, PSKH2, BCAR3,
CCR7, YJU2, SOCS1, NAA38, AIRE, ALDH6A1, VSIG1, RTP3, MFSD2A, ACADM, HTR2B, HBG2, ZC3H18, MUC1, SERPINI1, FDX1, PLCB3, CLEC1A, SGMS1, AMFR, PHF13, CNNM1, PER1, LAMTOR2, TMEM132D,
EIF2AK3, PCLO, OR14K1, PPM1M, GPLD1, SPCS1, MSANTD3-TMEFF1, TSC22D1, RLF, NLRP2, DAG1, CTSC, PIWIL1, DNAJC17, GUK1, ZFHX2, ZNF630, HLA-E, GATB, OCIAD1, NDUFA8, ADGRB2, RCC2, CBX6, APIP,
NSUN4, ZNF780B, SERTAD3, THAP8, VRTN, FBXO9, ZMAT2, SCAPER, TDRKH, MTAP, DNAJC18, DHX36, PRSS23, SLC35B1, MCHR1, LOC100996378, CNOT11, CCDC126, NOS3, SLC4A2, RETREG2, VAV1, ZNF595, ATP2A2, RNF125
